# cartilaginous joint

Organism: Danio rerio
Source: ZFIN single-gene phenotypes, by affected structure or process
Aspect: zebrafish anatomy

Is a joint where the ends of two bones are connected by cartilage.

Genes whose perturbation gives this phenotype (1):
- dlx5a (distal-less homeobox 5a): (fused with mandibular arch skeleton) dlx5a<j1073aGt/j1073aGt> ZDB-PUB-191204-12

Further genes annotated to more specific terms (1):
- nkx3-2 (NK3 homeobox 2)

Identifier: ZFA:0005155
Synonyms: synchondrosis
Parent terms: is a joint
Child terms with annotated genes: mandibular symphysis (1)
